Organism: Homo sapiens
Source: Harmonizome dataset NURSA Protein-Protein Interactions
Set type: interacting protein
Association: protein-protein associations by co-occurrence of proteins in complexes recovered using IP-MS
Measurement: protein complex by immuno-precipitation followed by mass spectrometry

Genes (2):
NBN MRE11

Set: RAD50
RAD50 homolog (S. cerevisiae). The protein encoded by this gene is highly similar to Saccharomyces cerevisiae Rad50, a protein involved in DNA double-strand break repair. This protein forms a complex with MRE11 and NBS1. The protein complex binds to DNA and displays numerous enzymatic activities that are required for nonhomologous joining of DNA ends. This protein, cooperating with its partners, is important for DNA double-strand break repair, cell cycle checkpoint activation, telomere maintenance, and meiotic recombination. Knockout studies of the mouse homolog suggest this gene is essential for cell growth and viability. Mutations in this gene are the cause of Nijmegen breakage syndrome-like disorder.[provided by RefSeq, Apr 2010] (NCBI Entrez Gene Database, 10111)
Link: http://www.ncbi.nlm.nih.gov/gene/10111
